Organism: Mus musculus
Source: TFLink, small-scale evidence

Targets (1):
- Chst11 (carbohydrate sulfotransferase 11): inferred by curator [TRRUST]; PMID 25511584, 29087512

Transcription factor: Bmp4 (bone morphogenetic protein 4)
